Organism: Homo sapiens
Source: Enrichr library Rare Diseases GeneRIF ARCHS4 Predictions
Set type: genes associated with a disease
Resource: https://www.ncbi.nlm.nih.gov/gene/about-generif

Genes (200):
MRPL37, C1QBP, CHCHD2, TRAP1, MYDGF, TYMS, RPL27, EIF4EBP1, NAA10, PKMYT1, RPL8, HSPBP1, TEDC1, RANBP1, KIF2C, TRIM28, PPP1R14B, PUS1, MIF, DHX37, CYC1, SNRPB, FBXO6, MRPS34, YDJC,
PPIA, TONSL, EBPL, NCLN, TMEM161A, E2F1, ESPL1, PLK1, PIN1, CLPP, PPP5C, PSMD2, MRPL55, PRMT1, RAC3, NDUFS8, YARS1, PES1, AHCY, PPP1CA, TOMM6, FBL, NOC4L, SDHAF1, KHSRP,
MRTO4, RRP1, VARS1, CCDC137, GADD45GIP1, GALK1, BABAM1, ELAC2, RPS10, BAX, PSMA7, SRM, ZMYND19, SNRPA, WDR5, THOP1, NPM3, CTB-50L17.10, POLRMT, ALG3, TRAPPC3, PHB2, SSNA1, PSMD3, CCDC86,
DDX54, ARMC6, RRS1, KIFC1, GRWD1, POMGNT1, PPM1G, RPS5, TCOF1, YIF1B, SNAPC2, RRP36, MYBBP1A, IPO4, H2AX, WDR4, CFL1, NIFK, RP11-464D20.2, POLD1, ATAD3A, RCC1, PKN3, MRPL12, CHTF18,
TIMM50, SLC25A1, HM13, FASTKD4, TUFM, WDR46, LRRC59, NOC2L, MIIP, LOC102724594, LSM4, GET4, LMNB2, WDR18, TMED9, PSMD8, POLA2, CDC37, TRIP6, CDT1, SPATC1L, CCT7, PPAN, GTF3C5, ZNF875,
EIF3B, PSMD13, WDR62, SGTA, AP2S1, PUF60, NELFA, SSRP1, POLD2, RBM42, MCM2, UBE2I, DRAP1, RPL18, MCM5, CD320, TAB1, ADISSP, SMARCB1, ISOC2, PRELID1, TRAPPC5, PFN1, TMEM147, MDH2,
FARSA, LAGE3, THOC6, MYBL2, PGAM1, TOMM40, UBE2S, ADRM1, ALYREF, PMPCA, EIF5A, PYCR1, HNRNPL, POLR2E, COASY, NOB1, AURKAIP1, TRMT61A, TEAD4, LONP1, RPUSD3, CBS, CSNK2B, ATAD3B, SLC52A2,
HMGA1, NUDC, RPL10A, RRP7A, MRPL28, EIF3G, AUNIP, RP11-423H2.1, PFAS, PTBP1, MRPL2, DTYMK, PHB1, NUP188, CCT3, CCDC124, CDC20, MRPL4, HNRNPAB, RUVBL2, EIF6, CAD, LRWD1, SLC1A5, NME2

Set: Trichothiodystrophy photosensitive
